Organism: Homo sapiens
Source: Enrichr library lncHUB lncRNA Co-Expression
Set type: genes whose expression correlates most with the named gene across public RNA-seq samples
Resource: https://amp.pharm.mssm.edu/lnchub/

Genes (100):
USP22, FAT3, AKAP10, ZNF462, TAS2R31, FOXO3B, ST7, OR8B4, ZBED4, MPRIP, SETBP1, WDR73, LLGL1, MPDZ, RAB23, DCHS2, JPH2, MTX3, ZNF624, ZFHX4, ALKBH5, TEX47, ELAC2, BRD1, H2AC14,
MAPK7, FSTL5, ADAMTS20, OR10D3, GID4, FLCN, ASB18, IL17RD, RAD54L2, ELOA3DP, RASL12, ZNF592, MMP16, ZNF286A, H2BC17, ELOA3BP, ZKSCAN7, C8orf88, WIF1, RBFOX2, SCAF8, MTRNR2L8, RNF216, SACS, FLII,
H4C2, OR8D2, SMCR8, H2BC7, CACNA1C, ALMS1, ODAD2, H2BC14, DCAF12L2, TSHZ2, RAB9B, OR8B8, ADAMTS9, ZNF287, CCN4, PRPSAP2, COL25A1, ZNF407, HERC2, KERA, MARCOL, PCDH18, NCOR1, H4C1, CCDC144NL,
NATD1, COPS3, ELOA3P, ULK2, TMEM11, TAS2R19, H2BC13, KCNJ12, FAT4, IGSF10, SPECC1, TOP3A, EYA1, MKX, RPTOR, DRG2, FAM9C, PIGL, NT5M, TIAM2, CNTN3, TGFB2, RAI1, ADGRL2, ELOA2

Gene list: CCDC144NL-AS1
